Transcription factor: Sfmbt1 (Scm-like with four mbt domains 1) (part 2 of 2)
Species: Mus musculus
Database: TFLink, small- and large-scale evidence

Targets, continued:
Mtfr1, Mtfr1l, Mtfr2, Mtg1, Mtg2, Mthfd1, Mthfr, Mthfsd, Mtif2, Mtln, Mtmr10, Mtmr12, Mtmr2, Mtmr3, Mtnap1, Mtpap, Mtrr, Mtss1, Mttp, Mtus2, Mtx1, Mtx2, Mtx3, Mutyh, Mvb12a,
Mvd, Mvk, Mxd1, Mxd3, Mycbp, Mycbp2, Mydgf, Myef2, Myl12a, Myl4, Myl6b, Mylk, Mynn, Myo10, Myo1b, Myo1c, Myo5a, Myo6, Myo9b, Mysm1, Mzt1, Mzt2, N4bp2l1, N4bp2l2, N4bp3,
Naa12, Naa15, Naa16, Naa20, Naa25, Naa30, Naa35, Naa38, Naa40, Naa50, Nab2, Nabp2, Nadk, Naf1, Nagk, Naglu, Nagpa, Nampt, Nanp, Nap1l4, Napepld, Napg, Narf, Nars1, Nat10,
Nat8l, Naxe, Nbea, Nbeal1, Nbn, Nbr1, Ncapg, Ncapg2, Ncaph, Ncaph2, Ncbp1, Ncbp2, Ncbp2as2, Ncbp3, Ncdn, Nck1, Nckipsd, Ncln, Ncoa4, Ncoa5, Ncoa7, Ndc1, Ndc80, Ndel1, Ndfip2,
Ndor1, Ndrg3, Ndufa10, Ndufa11, Ndufa13, Ndufa3, Ndufa5, Ndufa6, Ndufa7, Ndufa8, Ndufab1, Ndufaf5, Ndufaf8, Ndufb10, Ndufb11b, Ndufb2, Ndufb3, Ndufb4, Ndufb5, Ndufb6, Ndufb7, Ndufb8, Ndufb9, Ndufc1, Ndufs2,
Ndufs3, Ndufs6, Ndufs7, Ndufv1, Ndufv2, Ndufv3, Nedd1, Nedd8, Negr1, Neil1, Nek1, Nek11, Nek2, Nek4, Nek9, Nelfb, Nelfcd, Nelfe, Nemp1, Nemp2, Neurl2, Neurl4, Nf1, Nf2, Nfat5,
Nfe2l1, Nfia, Nfkbib, Nfkbil1, Nfrkb, Nfx1, Ngly1, Nherf1, Nhlrc1, Nhlrc3, Nicol1, Nif3l1, Nifk, Ninl, Nipbl, Nipsnap2, Nipsnap3b, Nit1, Nkapd1, Nkapl, Nkiras1, Nkiras2, Nkrf, Nktr, Nle1,
Nlk, Nmd3, Nme1, Nme5, Nme6, Nmnat3, Nmt1, Noazfp, Nob1, Noc2l, Noc3l, Noc4l, Nol10, Nol11, Nol12, Nol4l, Nol6, Nol8, Nol9, Nolc1, Nomo1, Nop2, Nop53, Nop9, Nopchap1,
Noxo1, Npcd, Npepps, Nphp3, Npm1, Nprl2, Nprl3, Nptn, Nr1d1, Nr1h3, Nr2c1, Nr2c2, Nr2f6, Nr3c2, Nr4a2, Nr4a3, Nrf1, Nrsn1, Nrtn, Nsd3, Nsf, Nsfl1c, Nsg1, Nsl1, Nsmaf,
Nsmce2, Nsmce4a, Nsmf, Nsrp1, Nsun2, Nsun3, Nsun6, Nsun7, Nt5c2, Nt5c3, Nt5el, Nt5m, Nthl1, Ntmt1, Ntn3, Nub1, Nubp1, Nubp2, Nucb1, Nucb2, Nucleolin, Nudc, Nudcd2, Nudcd3, Nudt1,
Nudt16l1, Nudt18, Nudt2, Nudt3, Nudt4, Nudt5, Nudt9, Nufip1, Nufip2, Numb, Nup107, Nup133, Nup188, Nup205, Nup210, Nup37, Nup42, Nup50, Nup58, Nup85, Nup93, Nus1, Nusap1, Nutf2, Nvl,
Nxf1, Nxpe3, Nxt1, Nyap2, Oaz1, Obi1, Ocel1, Ociad1, Odad1, Odad3, Odf2, Odf2l, Ofd1, Ogdh, Ogfod2, Ogg1, Oip5, Oma1, Opa1, Opa3, Optn, Or5w12, Or8h8, Orc1, Orc2,
Orc3, Orc4, Orc5, Orc6, Ormdl1, Osbp, Osbp2, Osbpl11, Osbpl1a, Osbpl5, Osbpl9, Oser1, Osgep, Osgepl1, Ost4, Ostc, Otp, Otub1, Otub2, Otud1, Otud5, Otud6b, Otulin, Otx1, Oxa1l,
Oxct1, Oxsm, Oxsr1, P2rx4, P3h1, P4ha1, P4hb, Pabir1, Pabpc1, Pabpc6, Pacrg, Pacrgl, Paf1, Pafah1b1, Pafah1b3, Pafah2, Pagr1a, Pagr1b, Paics, Paip1, Paip2, Paip2b, Pak1ip1, Pak4, Palb2,
Pam16, Pan3, Pank2, Pank4, Panx1, Papola, Papolb, Paqr9, Pard3, Pard6a, Pard6b, Parg, Park7, Parl, Parp11, Parp6, Parpbp, Parvg, Pask, Pate2, Patj, Patl1, Patz1, Paxip1, Pbk,
Pbld1, Pbld2, Pbrm1, Pbx4, Pcbd2, Pcbp1, Pcbp2, Pcbp3, Pcca, Pccb, Pcdh10, Pcdh7, Pced1a, Pcf11, Pcgf1, Pcgf5, Pcgf6, Pcid2, Pcif1, Pcm1, Pcmt1, Pcmtd1, Pcnp, Pcnt, Pcnx3,
Pcnx4, Pcsk4, Pcsk6, Pcsk7, Pcyt1a, Pdap1, Pdcd10, Pdcd2l, Pdcd5, Pdcl, Pdcl3, Pde10a, Pde3b, Pde4a, Pde4dip, Pde5a, Pde8a, Pdhb, Pdhx, Pdia3, Pdia6, Pdik1l, Pdlim5, Pdpk1, Pdrg1,
Pds5b, Pdss1, Pdss2, Pdxdc1, Pdzd9, Pdzrn3, Peak1, Pebp1, Pef1, Peli1, Pelp1, Pemt, Per1, Per2, Per3, Pes1, Pet100, Pex1, Pex10, Pex11b, Pex13, Pex14, Pex19, Pex3, Pex6,
Pex7, Pfas, Pfdn1, Pfdn2, Pfdn4, Pfdn5, Pfdn6, Pfkfb2, Pgam1, Pgam5, Pgap2, Pgap3, Pgls, Pgm2l1, Pgm3, Pgrmc2, Phactr2, Phb1, Phb2, Pheta1, Phf12, Phf13, Phf14, Phf20, Phf20l1,
Phf21b, Phf3, Phf5a, Phf6, Phf7, Phf8, Phip, Phkb, Phlpp1, Phospho1, Phospho2, Phrf1, Phtf2, Phyhipl, Pi4k2a, Pi4k2b, Pi4ka, Pi4kb, Pias1, Pias3, Pias4, Pick1, Pigb, Pigc, Pigf,
Pigk, Pigl, Pign, Pigp, Pigq, Pigs, Pigu, Pigv, Pigyl, Pih1d1, Pih1d2, Pik3ap1, Pik3c2b, Pik3c3, Pik3r2, Pik3r3, Pikfyve, Pin1, Pip4k2c, Pip5k1a, Pisd, Pitpna, Pitpnb, Piwil2, Pja1,
Pkd2l2, Pkig, Pkn2, Pkp4, Pla2g12a, Pla2g5, Pla2g6, Plaa, Plag1, Plagl1, Plbd2, Plcg1, Plch2, Plcl1, Pld3, Plec, Plekha1, Plekha4, Plekha8, Plekhb2, Plekhf1, Plekhf2, Plekhg4, Plekhj1, Plekhm3,
Plk1, Plpbp, Plpp5, Plppr3, Plrg1, Plscr1, Plxdc1, Plxnb1, Pmaip1, Pmm1, Pmm2, Pmpca, Pmpcb, Pms1, Pnisr, Pnkd, Pnkp, Pnn, Pno1, Pnpla2, Pnpla8, Pnrc2, Poc1b, Pofut2, Pogk,
Poglut1, Pola2, Pold3, Poldip2, Poldip3, Pole, Pole3, Pole4, Polg, Polh, Poli, Polk, Poll, Poln, Polq, Polr1a, Polr1c, Polr1d, Polr1f, Polr1g, Polr2a, Polr2d, Polr2e, Polr2i, Polr2j,
Polr2k, Polr2m, Polr3a, Polr3d, Polr3e, Polr3f, Polr3h, Polrmt, Pomp, Pon2, Pop7, Por, Pot1a, Pou5f2, Pou6f1, Ppa1, Ppa2, Ppan, Ppat, Ppcs, Ppfia1, Ppfia3, Ppfibp1, Pphln1, Ppia,
Ppib, Ppid, Ppie, Ppif, Ppig, Ppih, Ppil3, Ppil4, Ppil6, Ppip5k1, Ppm1a, Ppm1b, Ppm1d, Ppm1g, Ppm1l, Ppme1, Ppox, Ppp1cb, Ppp1r12a, Ppp1r12b, Ppp1r12c, Ppp1r13l, Ppp1r14bl, Ppp1r15a, Ppp1r15b,
Ppp1r16a, Ppp1r2, Ppp1r21, Ppp1r26, Ppp1r35, Ppp1r37, Ppp1r3e, Ppp1r3f, Ppp1r7, Ppp1r8, Ppp1r9b, Ppp2ca, Ppp2r1a, Ppp2r1b, Ppp2r2a, Ppp2r3c, Ppp2r3d, Ppp2r5a, Ppp4r1, Ppp4r2, Ppp4r3a, Ppp4r3b, Ppp6c, Ppp6r1, Pprc1,
Pptc7, Ppwd1, Pradc1, Pramel1, Prc1, Prcp, Prdm10, Prdm11, Prdm15, Prdm2, Prdm9, Preb, Prelid1, Prepl, Prex1, Prkaa1, Prkab1, Prkacb, Prkar1b, Prkca, Prkce, Prkci, Prkcsh, Prkcz, Prkdc,
Prkn, Prmt3, Prmt5, Prmt7, Prorp, Proser1, Proser2, Prpf18, Prpf19, Prpf3, Prpf38b, Prpf39, Prpf4, Prpf40a, Prpf4b, Prpf6, Prpf8, Prpsap1, Prpsap2, Prr11, Prr14, Prr14l, Prr19, Prr23a3, Prr5,
Prrc1, Prrc2c, Prss32, Prss36, Prtn3, Prune1, Psap, Psat1, Psd, Psma2, Psma3, Psma4, Psma7, Psma8, Psmb1, Psmb2, Psmb5, Psmb6, Psmb7, Psmc2, Psmc3, Psmc4, Psmc5, Psmd1, Psmd11,
Psmd12, Psmd2, Psmd3, Psmd4, Psmd5, Psmd6, Psmd8, Psme3, Psme3ip1, Psmg1, Psmg2, Ptbp1, Ptbp2, Ptbp3, Ptcd2, Ptcd3, Ptdss2, Ptf1a, Ptges3, Ptgr2, Ptk2, Ptma, Ptp4a1, Ptp4a2, Ptpn1,
Ptpn11, Ptpn12, Ptpn4, Ptprd, Ptprn2, Ptpru, Ptrh1, Ptrh2, Ptrhd1, Pts, Puf60, Pum1, Pum2, Pum3, Purg, Pus10, Pus7, Pusl1, Pwwp2a, Pxmp2, Pxn, Pycr2, Pygo2, Pym1, Pyroxd1,
Qars1, Qdpr, Qpctl, Qrich1, Qser1, Qsox2, Qtrt1, R3hdm2, Rab10, Rab11a, Rab11fip1, Rab11fip2, Rab13, Rab18, Rab1a, Rab1b, Rab21, Rab22a, Rab23, Rab24, Rab28, Rab30, Rab33b, Rab35, Rab39b,
Rab3gap1, Rab3gap2, Rab3ip, Rab4b, Rab5a, Rab5c, Rab5if, Rabep2, Rabgap1, Rabgap1l, Rabggtb, Rabif, Rabl2, Rabl3, Rabl6, Rac1, Rac3, Racgap1, Rack1, Rad1, Rad17, Rad18, Rad21, Rad23a, Rad23b,
Rad50, Rad51, Rad51ap1, Rad51c, Rad51d, Rad52, Rad54b, Rad54l2, Rad9a, Rad9b, Radil, Rae1, Raf1, Rala, Ralgapa2, Ralgapb, Ralgps2, Raly, Ramac, Ramacl, Ran, Ranbp3, Ranbp6, Rangap1, Rap1gap2,
Rap2a, Raph1, Rars2, Rasa3, Rasd2, Rasef, Rasgef1b, Rasl11b, Rasl2-9, Rassf1, Rassf7, Raver1, Rb1cc1, Rbak, Rbbp5, Rbbp7, Rbck1, Rbfox3, Rbks, Rbl1, Rbl2, Rbm12, Rbm12b2, Rbm18, Rbm19,
Rbm22, Rbm25, Rbm26, Rbm33, Rbm39, Rbm42, Rbm44, Rbm45, Rbm46, Rbm48, Rbm5, Rbm6, Rbm8a, Rbmx2, Rbp4, Rbpj, Rbsn, Rbx1, Rc3h1, Rc3h2, Rcan1, Rcan3, Rcbtb1, Rcbtb2, Rcc1,
Rcc1l, Rccd1, Rce1, Rcl1, Rcn1, Rcor1, Rcor2, Rdh11, Rdh5, Recql4, Recql5, Reep4, Reep6, Rela, Relch, Repin1, Reps1, Rer1, Rere, Retreg3, Retsat, Rev3l, Rexo1, Rexo2, Rexo4,
Rexo5, Rfc4, Rfesd, Rfk, Rft1, Rftn2, Rfx1, Rfx3, Rfx4, Rfx5, Rfx7, Rfxank, Rfxap, Rgl1, Rgl2, Rgs19, Rgs22, Rgs7, Rheb, Rhno1, Rhoa, Rhobtb1, Rhoc, Ribc1, Ribc2,
Ric3, Ric8a, Ric8b, Rictor, Rimklb, Rin3, Ring1, Riok2, Riok3, Riox1, Riox2, Ripk1, Rlf, Rlim, Rmdn1, Rmdn3, Rmi1, Rmi2, Rmnd1, Rmnd5a, Rmnd5b, Rmp64, Rnaseh1, Rnaseh2b, Rnasek,
Rnf10, Rnf103, Rnf11, Rnf111, Rnf112, Rnf114, Rnf123, Rnf13, Rnf139, Rnf14, Rnf141, Rnf144a, Rnf145, Rnf149, Rnf151, Rnf157, Rnf166, Rnf167, Rnf17, Rnf170, Rnf181, Rnf185, Rnf19b, Rnf214, Rnf215,
Rnf220, Rnf227, Rnf25, Rnf26, Rnf34, Rnf38, Rnf4, Rnf40, Rnf44, Rnf7, Rnf8, Rnft1, Rnpc3, Rnps1, Ro60, Rock1, Rom1, Ropn1l, Rorc, Rpa1, Rpa3, Rpap2, Rpap3, Rpe, Rpf1,
Rpgrip1l, Rpia, Rpl10a, Rpl10l, Rpl11, Rpl12, Rpl13, Rpl14, Rpl15, Rpl18, Rpl21, Rpl22, Rpl22l1, Rpl23a, Rpl24, Rpl26, Rpl27a, Rpl28, Rpl29, Rpl3, Rpl31, Rpl32, Rpl35, Rpl35a, Rpl36,
Rpl37, Rpl39l, Rpl4, Rpl5, Rpl6, Rpl7a, Rpl7l1, Rpl9, Rplp2, Rpn1, Rpn2, Rpp14, Rpp25l, Rpp30, Rpp38, Rprd1a, Rprd1b, Rprml, Rps10, Rps11, Rps12, Rps13, Rps14, Rps15, Rps15a,
Rps16, Rps17, Rps18, Rps19, Rps2, Rps20, Rps27, Rps27a, Rps27l, Rps28, Rps29, Rps3, Rps3a1, Rps5, Rps6, Rps6ka1, Rps6ka3, Rps6ka5, Rps6ka6, Rps6kb1, Rps6kb2, Rps6kc1, Rps7, Rps8, Rpsa,
Rpusd3, Rraga, Rragc, Rrm1, Rrm2b, Rrn3, Rrp1, Rrp12, Rrp15, Rrp1b, Rrp7a, Rrp8, Rrs1, Rsad1, Rsbn1, Rsbn1l, Rsf1, Rsph3b, Rspry1, Rsrc1, Rsu1, Rtca, Rtcb, Rtel1, Rtf2,
Rtl6, Rtn1, Rtn4, Rtn4ip1, Rubcn, Rufy2, Rundc3b, Ruvbl1, Rwdd1, Rwdd2a, Rwdd2b, Rxrb, Sac3d1, Sack1h, Sacm1l, Sacs, Sae1, Safb, Safb2, Samhd1, Sanbr, Sap30bp, Sapcd2, Sar1a, Saraf,
Sars1, Sart3, Satb1, Satb2, Sav1, Sbds, Sbf1, Sbno1, Sbno2, Sc5d, Scaf1, Scaf11, Scaf8, Scamp2, Scamp4, Scamp5, Scap, Sccpdh, Scfd1, Scfd2, Scg3, Sclt1, Scly, Scmh1, Sco1,
Scrib, Scrn3, Scube1, Scube3, Scyl2, Sdad1, Sdcbp, Sde2, Sdf2, Sdf2l1, Sdf4, Sdha, Sdhaf2, Sdhaf4, Sdhb, Sdhc, Sdhd, Sdr39u1, Sdr42e1, Sec11a, Sec11c, Sec13, Sec14l1, Sec22a, Sec23b,
Sec23ip, Sec24a, Sec24d, Sec31a, Sec61a1, Sec61a2, Sec61b, Sec61g, Sec62, Sec63, Sel1l, Selenof, Selenoi, Selenok, Selenoo, Selenos, Sem1, Sema3c, Sema4b, Sema4d, Sema6d, Senp1, Senp2, Senp3, Senp6,
Sephs1, Sepsecs, Septin10, Septin11, Septin3, Septin7, Serac1, Serbp1, Serf1, Serf2, Serinc1, Serpinb6a, Serpini1, Sesn1, Sestd1, Set, Setbp1, Setd1a, Setd2, Setd3, Setd6, Setdb2, Setx, Sf1, Sf3a2,
Sf3b1, Sf3b2, Sf3b3, Sf3b4, Sfr1, Sfrp1, Sfswap, Sft2d1, Sgf29, Sgk3, Sgo1, Sgpp2, Sgsm3, Sgta, Sh2b1, Sh2b3, Sh3bgrl2, Sh3bgrl3, Sh3bp5l, Sh3gl2, Sh3glb1, Shc1, Shisa8, Shld1, Shmt1,
Siae, Siah1b, Sigmar1, Sik3, Sike1, Sinhcaf, Sirpa, Sirt2, Sirt4, Siva1, Ska2, Ska3, Skap2, Skic2, Skic3, Skic8, Skp1, Skp2, Slain2, Slc12a2, Slc12a4, Slc12a6, Slc15a4, Slc16a1, Slc17a5,
Slc1a2, Slc20a1, Slc22a21, Slc24a2, Slc25a11, Slc25a13, Slc25a16, Slc25a19, Slc25a25, Slc25a3, Slc25a31, Slc25a32, Slc25a33, Slc25a36, Slc25a40, Slc25a46, Slc25a51, Slc26a2, Slc29a1, Slc30a1, Slc30a2, Slc30a5, Slc30a6, Slc30a7, Slc30a9,
Slc31a1, Slc31a2, Slc33a1, Slc34a2, Slc35a1, Slc35a2, Slc35a4, Slc35b1, Slc35b2, Slc35b3, Slc35b4, Slc35e1, Slc35e2, Slc35f5, Slc35h1, Slc36a1, Slc36a4, Slc37a3, Slc38a6, Slc39a3, Slc39a6, Slc39a7, Slc3a2, Slc41a1, Slc44a1,
Slc46a1, Slc47a2, Slc4a1, Slc4a1ap, Slc4a2, Slc4a8, Slc52a2, Slc5a6, Slc61a1, Slc66a1, Slc66a2, Slc71a2, Slc72a1, Slc7a1, Slc7a2, Slc7a6, Slc7a6os, Slc9a1, Slc9a5, Slc9a8, Slirp, Slmap, Slpi, Sltm, Slx1b,
Slx4, Slx4ip, Smad1, Smad2, Smad4, Smad6, Smap2, Smarca4, Smarcad1, Smarcc1, Smarcd1, Smarce1, Smc1a, Smc1b, Smc2, Smc3, Smc4, Smc5, Smchd1, Smcr8, Smdt1, Smg5, Smg6, Smg7, Smg8,
Smg9, Smim10l1, Smim11, Smim12, Smim14, Smim30, Smim33, Smim8, Smndc1, Smoc1, Smpd2, Smpd4, Smu1, Smurf2, Smyd2, Smyd4, Smyd5, Snap23, Snap29, Snap47, Snap91, Snapc2, Snapc3, Snapin, Snd1,
Snf8, Snhg16, Snip1, Snrnp27, Snrnp40, Snrnp48, Snrnp70, Snrpa, Snrpa1, Snrpb, Snrpc, Snrpd1, Snrpd2, Snrpe, Snrpg, Snu13, Snw1, Snx1, Snx11, Snx13, Snx14, Snx15, Snx16, Snx18, Snx19,
Snx2, Snx24, Snx27, Snx3, Snx32, Snx5, Snx6, Snx8, Soat1, Socs1, Socs4, Sod2, Son, Sos1, Sos2, Sowahc, Sox12, Sox30, Sox4, Sp2, Sp3, Sp4, Sp9, Spag1, Spag16,
Spag4, Spast, Spata1, Spata18, Spata2, Spata22, Spata24, Spata33, Spata4, Spata7, Spats1, Spats2, Spc25, Spcs1, Spcs2, Spcs3, Spdl1, Spdye4b, Specc1l, Spesp1, Spg11, Spg7, Sphk1, Sphk2, Spice1,
Spidr, Spink10, Spink2, Spns1, Spo11, Spopl, Spout1, Sppl2b, Sppl3, Spry2, Spsb3, Sptan1, Sptlc1, Sptlc2, Sptssa, Sqle, Sra1, Srcap, Srd5a1, Srd5a2, Srd5a3, Srebf1, Srek1ip1, Srfbp1, Srm,
Srp14, Srp19, Srp68, Srp72, Srr, Srrm1, Srrm2, Srrt, Srsf10, Srsf11, Srsf2, Srsf3, Srsf5, Srsf6, Srsf9, Ss18, Ss18l2, Ssb, Ssbp1, Ssbp2, Ssbp3, Ssbp4, Ssh2, Ssmem1, Ssna1,
Ssr2, Ssr3, Ssr4, St13, St14, St6gal2, Stag1, Stag2, Stag3, Stam, Stam2, Stard4, Stard6, Stard9, Stat5b, Steap2, Stil, Stim1, Stk16, Stk17b, Stk31, Stk32c, Stk33, Stk36, Stk38,
Stk38l, Stk4, Stk40, Stom, Ston2, Stox1, Stox2, Stpg2, Strap, Strip1, Strn4, Stt3a, Stt3b, Stx12, Stx18, Stx2, Stx4a, Stx7, Stx8, Stxbp2, Stxbp4, Stxbp6, Styxl1, Sub1, Sucla2,
Suclg1, Suds3, Sugp1, Sugp2, Sugt1, Sumf1, Sumo2, Sumo3, Sun1, Sun2, Suox, Supt16, Supt20, Supt3, Supt4a, Supt5, Supt6, Supt7l, Supv3l1, Surf1, Surf2, Surf6, Susd3, Susd4, Susd6,
Suv39h1, Suv39h2, Suz12, Svip, Svop, Swsap1, Syce1, Syce1l, Sycp1, Syde2, Sympk, Syncrip, Syndig1, Syndig1l, Syngr1, Syngr4, Synj2bp, Synrg, Sys1, Syvn1, Szrd1, Tab1, Tab2, Tab3, Tacc3,
Taco1, Tada1, Taf10, Taf11, Taf15, Taf1a, Taf1b, Taf1d, Taf3, Taf4, Taf6, Taf6l, Taf7, Taf9, Tal1, Taldo1, Tamm41, Tanc2, Taok1, Taok3, Tapt1, Tarbp1, Tardbp, Tars1, Tars2,
Tas1r1, Tasor2, Tasp1, Tatdn1, Tatdn2, Tatdn3, Tax1bp1, Tax1bp3, Taz, Tbc1d1, Tbc1d10b, Tbc1d13, Tbc1d14, Tbc1d15, Tbc1d16, Tbc1d17, Tbc1d2, Tbc1d20, Tbc1d22b, Tbc1d23, Tbc1d24, Tbc1d32, Tbc1d7, Tbc1d9, Tbc1d9b,
Tbccd1, Tbcd, Tbcel, Tbck, Tbl1xr1, Tbl2, Tbl3, Tbp, Tbrg4, Tc2n, Tcam1, Tcea1, Tcea2, Tcf12, Tcf15, Tcf19, Tcf25, Tcf4, Tchp, Tcof1, Tcp1, Tcp11, Tcta, Tdp2, Tdrd12,
Tdrd3, Tdrd5, Tdrd7, Tdrd9, Tecpr1, Tecpr2, Tecr, Tef, Tektl1, Telo2, Ten1, Tent2, Tent4a, Tepsin, Tes, Tet3, Tex10, Tex101, Tex12, Tex13b, Tex14, Tex15, Tex2, Tex261, Tex264,
Tex30, Tex9, Tfb1m, Tfb2m, Tfg, Tfip11, Tfrc, Tgfa, Tgfbr1, Tgfbrap1, Tgif1, Tgif2, Tgs1, Thada, Thap1, Thap11, Thap12, Thap3, Thap4, Thap7, Them4, Thg1l, Thoc1, Thoc2, Thoc2l,
Thoc3, Thop1, Thrap3, Thumpd1, Thumpd2, Thumpd3, Thyn1, Tia1, Tial1, Ticrr, Tigd5, Timcc, Timeless, Timm10b, Timm13, Timm17a, Timm21, Timm23, Timm8b, Timmdc1, Tiparp, Tipin, Tjap1, Tjp1, Tk1,
Tkfc, Tktl1, Tlcd1, Tlcd3a, Tlk2, Tln1, Tm2d1, Tm2d3, Tm9sf1, Tm9sf4, Tma16, Tmbim1, Tmbim6, Tmco1, Tmco6, Tmed10, Tmed2, Tmed3, Tmed9, Tmem101, Tmem107, Tmem109, Tmem116, Tmem120a, Tmem123,
Tmem126a, Tmem126b, Tmem127, Tmem128, Tmem129, Tmem131l, Tmem135, Tmem138, Tmem143, Tmem158, Tmem161a, Tmem167, Tmem170b, Tmem175, Tmem178b, Tmem179b, Tmem18, Tmem183a, Tmem184b, Tmem186, Tmem191, Tmem201, Tmem203, Tmem205, Tmem208,
Tmem209, Tmem214, Tmem217, Tmem219, Tmem222, Tmem223, Tmem234, Tmem237, Tmem242, Tmem243, Tmem245, Tmem258, Tmem260, Tmem263, Tmem267, Tmem268, Tmem33, Tmem38b, Tmem39a, Tmem39b, Tmem41b, Tmem42, Tmem60, Tmem64, Tmem68,
Tmem70, Tmem79, Tmem80, Tmem86a, Tmem87a, Tmem87b, Tmem94, Tmem97, Tmie, Tmpo, Tmprss12, Tmsb10, Tmtc4, Tmx1, Tnfaip1, Tnfaip3, Tnfrsf12a, Tnfrsf9, Tnip1, Tnip2, Tnks, Tnks2, Tnpo2, Tnrc6b, Tob1,
Toe1, Tollip, Tom1l2, Tomm20, Tomm22, Tomm40l, Tomm7, Top1, Top2a, Top3a, Top3b, Topaz1, Topbp1, Tor1a, Tor1aip1, Tor1aip2, Tor1b, Tor3a, Tpgs1, Tpgs2, Tpk1, Tpm1, Tpp2, Tppp3, Tprg1l,
Tpst1, Tpx2, Traf7, Tram1, Trank1, Trap1, Trap1a, Trappc1, Trappc13, Trappc14, Trappc2, Trappc2b, Trappc6a, Trappc6b, Trappc8, Trib1, Trim23, Trim24, Trim25, Trim27, Trim36, Trim39, Trim41, Trim44, Trim59,
Trim66, Trim67, Trim69, Trip11, Trip12, Trip13, Trip4, Trit1, Trmo, Trmt10a, Trmt10c, Trmt11, Trmt44, Trmt5, Trmt6, Trmt9b, Trnt1, Troap, Trp53, Trp53bp1, Trp53i13, Trp53inp2, Trp53rka, Trp53rkb, Trpc4ap,
Trpm1, Trpm7, Trrap, Trub2, Tsc1, Tsc2, Tsc22d1, Tsen15, Tsen2, Tsen34, Tsfm, Tsg101, Tsn, Tsnax, Tsnaxip1, Tspan13, Tspan6, Tspyl1, Tspyl4, Tsr3, Tssk3, Tssk6, Tstd2, Ttc1, Ttc13,
Ttc14, Ttc16, Ttc17, Ttc19, Ttc21b, Ttc3, Ttc39d, Ttc8, Ttc9b, Tti1, Tti2, Ttll5, Ttll8, Ttpal, Tubb4a, Tubb4b, Tubd1, Tubg1, Tubgcp2, Tubgcp3, Tubgcp5, Tubgcp6, Tufm, Tulp3, Tut4,
Tut7, Tvp23b, Twnk, Twsg1, Txlna, Txndc11, Txndc12, Txndc15, Txndc16, Txndc9, Txnip, Txnl1, Txnl4a, Txnl4b, Txnrd2, Tysnd1, Tyw1, Tyw3, Tyw5, U2af1, U2surp, Uaca, Uap1, Uba2, Uba52,
Uba6, Ubac1, Ubac2, Ubap1, Ubap2, Ubap2l, Ubb, Ubc, Ube2b, Ube2d2a, Ube2d2b, Ube2d3, Ube2g1, Ube2g2, Ube2h, Ube2i, Ube2j1, Ube2j2, Ube2k, Ube2l3, Ube2m, Ube2q1, Ube2q2, Ube2r2, Ube2s,
Ube2t, Ube2v1, Ube2v2, Ube2w, Ube2z, Ube3a, Ube3b, Ube3c, Ube4a, Ubfd1, Ubiad1, Ubl7, Ublcp1, Ubn2, Ubox5, Ubp1, Ubqln1, Ubqln4, Ubr1, Ubr3, Ubr4, Ubtd1, Ubxn1, Ubxn11, Ubxn2b,
Ubxn4, Ubxn6, Ubxn8, Uchl3, Uchl5, Uck1, Uck2, Ufd1, Ufl1, Ufm1, Ufsp2, Uggt1, Uggt2, Uhmk1, Uhrf1, Uimc1, Ulk4, Umad1, Unc119, Unc119b, Unc13a, Unc13b, Unc45a, Unc5d, Unk,
Upf1, Upf2, Upf3b, Uqcc1, Uqcc2, Uqcc5, Uqcc6, Uqcrb, Uqcrc1, Uqcrfs1, Uqcrh, Uqcrq, Urb1, Urb2, Urgcp, Urod, Uros, Use1, Usf1, Usf2, Ush1c, Usp1, Usp10, Usp15, Usp16,
Usp20, Usp21, Usp24, Usp25, Usp28, Usp30, Usp31, Usp32, Usp34, Usp35, Usp36, Usp39, Usp4, Usp40, Usp42, Usp47, Usp48, Usp5, Usp53, Usp6nl, Usp8, Uspl1, Utp15, Utp20, Utp25,
Utp3, Utp4, Uvrag, Uvssa, Uxs1, Vac14, Vamp3, Vamp4, Vamp8, Vapa, Vars1, Vash2, Vcf1, Vcpip1, Vdac2, Vdac3, Vhl, Vipas39, Virma, Vma12, Vma22, Vmac, Vmn1r4, Vmn2r103, Vmp1,
Vpreb1a, Vps11, Vps13a, Vps13b, Vps13d, Vps16, Vps25, Vps26a, Vps26b, Vps29, Vps33a, Vps35, Vps35l, Vps37a, Vps41, Vps4a, Vps4b, Vps51, Vps52, Vps9d1, Vrk3, Vti1a, Vti1b, Vwa2, Vwa3b,
Wac, Wapl, Wasf2, Washc1, Washc2, Washc4, Washc5, Wasl, Wbp1, Wbp11, Wbp1l, Wbp2, Wbp2nl, Wdfy1, Wdhd1, Wdr1, Wdr18, Wdr26, Wdr31, Wdr35, Wdr36, Wdr37, Wdr38, Wdr4, Wdr41,
Wdr43, Wdr44, Wdr45b, Wdr46, Wdr47, Wdr5, Wdr53, Wdr54, Wdr62, Wdr7, Wdr70, Wdr75, Wdr76, Wdr77, Wdr82, Wdr83, Wdr83os, Wdr89, Wdr90, Wdr91, Wdsub1, Wdtc1, Wee1, Whrn, Wipf2,
Wipi1, Wipi2, Wiz, Wnt11, Wnt7b, Wrap53, Wrap73, Wrn, Wsb1, Xab2, Xkr6, Xpa, Xpc, Xpnpep1, Xpnpep3, Xpo4, Xpo5, Xpo7, Xpot, Xpr1, Xrcc1, Xrcc4, Xrcc5, Xrcc6, Xrn2,
Xrra1, Xxylt1, Yae1d1, Yap1, Yars2, Ybx2, Ydjc, Yeats2, Yeats4, Yes1, Yipf3, Yipf4, Yipf5, Yipf6, Yjefn3, Yju2, Ykt6, Ylpm1, Yme1l1, Yod1, Ypel1, Ypel3, Ythdc1, Ythdf1, Ythdf2,
Ythdf3, Ywhae, Ywhah, Ywhaq, Zbed4, Zbed6, Zbtb11, Zbtb17, Zbtb18, Zbtb2, Zbtb35, Zbtb37, Zbtb40, Zbtb42, Zbtb43, Zbtb47, Zbtb48, Zbtb49, Zbtb5, Zbtb6, Zbtb7a, Zc3h10, Zc3h11a, Zc3h12a, Zc3h12c,
Zc3h15, Zc3h18, Zc3h3, Zc3h6, Zc3h7a, Zc3hav1l, Zc3hc1, Zcchc10, Zcchc14, Zcchc17, Zcchc2, Zcchc4, Zcchc8, Zcrb1, Zdbf2, Zdhhc16, Zdhhc17, Zdhhc20, Zdhhc25, Zdhhc3, Zdhhc4, Zdhhc5, Zdhhc6, Zfand2b, Zfand3,
Zfat, Zfhx4, Zfp105, Zfp12, Zfp128, Zfp146, Zfp148, Zfp174, Zfp184, Zfp189, Zfp2, Zfp207, Zfp213, Zfp219, Zfp229, Zfp251, Zfp26, Zfp260, Zfp266, Zfp276, Zfp280b, Zfp280d, Zfp286, Zfp287, Zfp292,
Zfp326, Zfp341, Zfp346, Zfp367, Zfp37, Zfp382, Zfp383, Zfp384, Zfp385b, Zfp386, Zfp397, Zfp407, Zfp408, Zfp410, Zfp414, Zfp422, Zfp446, Zfp451, Zfp473, Zfp507, Zfp51, Zfp511, Zfp512, Zfp512b, Zfp513,
Zfp518a, Zfp523, Zfp524, Zfp536, Zfp558, Zfp560, Zfp563, Zfp566, Zfp568, Zfp580, Zfp583, Zfp592, Zfp593, Zfp598, Zfp606, Zfp609, Zfp617, Zfp62, Zfp622, Zfp623, Zfp628, Zfp629, Zfp637, Zfp644, Zfp646,
Zfp653, Zfp661, Zfp667, Zfp668, Zfp672, Zfp68, Zfp691, Zfp696, Zfp706, Zfp707, Zfp709, Zfp715, Zfp719, Zfp771, Zfp809, Zfp810, Zfp830, Zfp839, Zfp84, Zfp865, Zfp866, Zfp868, Zfp882, Zfp90, Zfp94,
Zfp942, Zfp943, Zfp946, Zfp948, Zfp949, Zfp961, Zfp963, Zfpl1, Zfpm1, Zfr, Zfyve1, Zfyve19, Zfyve26, Zfyve28, Zgpat, Zgrf1, Zkscan1, Zkscan17, Zkscan2, Zkscan6, Zmat2, Zmat3, Zmiz1, Zmiz2, Zmpste24,
Zmym4, Zmym5, Zmym6, Zmynd12, Zmynd19, Zng1, Znhit6, Znrf1, Znrf3, Zpbp2, Zranb1, Zranb2, Zrsr2-ps1, Zscan12, Zscan2, Zswim1, Zswim5, Zswim7, Zswim8, Zswim9, Zwilch, Zwint, Zxdc, Zyg11b, Zzef1,
Zzz3
